ZNF791 (zinc finger protein 791)
Homo sapiens, ChEA3 tissue library, adipose

Content: genes co-expressed with the factor in samples of this tissue

Co-expressed genes (300):
FBXL20, ZC3H8, ZNF273, ZNF431, TRMT9B, CFAP251, RPS6KA5, ATP6V0A2, ZBTB8A, HTN1, ZNF347, TEX9, KIF6, ZNF585B, ZNF562, HELB, ZNF470, RP11-10O17.1, PXYLP1, UBN2, ZNF483, LRRC74B, DNAL1, ZNF674, SHISA9,
ZNF714, TBC1D32, CATSPER2, ZNF891, CTCFL, POU2F1, ODF2L, MORN3, ABCC9, SMAD2, CTD-2521M24.4, ARHGEF9, PRRC2C, GSTO2, CDKL5, ZNF554, TMEM266, USP8, ABI2, CYB5R5, AGO3, OLA1P3, ZNF490, ZBTB25, DRC8,
USF3, LRAT, ASB3, SLC35E3, MDM4, NBPF9, SLFN12L, KLHL33, GABPB2, BOD1L1, ZNF519, SLC52A1, MBD5, SPIB, ZNF665, ANKRD20A19P, KLRD1, RPAP2, SLC27A5, ZSCAN30, GCNT3, SPEF2, PCM1, CCDC125, CA5A,
CYP3A5, SCAI, SFT2D2, DENND2C, INTU, ZNF200, VPS13B, PHF3, ZNF7, REL, GOLGB1, CCDC30, PCDHGA6, ALG11, BAZ2B, ATXN7, EYA3, PHACTR4, AFG2A, KAT6A, ZNF595, MGA, ATXN3, KYNU, ZNF141,
HYKK, ZNF713, PGM5P2, HOOK3, NPAT, CYP20A1, ZNF264, CEP43, AVL9, EYS, KAT6B, CLIP1, RDH16, C4BPB, FAM241A, NOPCHAP1, FRK, KMT2A, RPL3L, MPV17L, FAM228B, NFX1, ANKRD36BP2, MAPKAPK5, ZNF606,
CSPP1, BDP1, RBM28, SH2D3A, WDPCP, KCNJ6, RSKR, ABCB5, HLA-DQA1, NEDD4, ZNF670-ZNF695, EFHC1, TUT4, RP11-124L9.2, AL023806.1, MIPOL1, ADCY2, PCDHA10, LRP2BP, PLEKHA5, ADGRF1, NHSL2, GYG2P1, FAM47E, MTRFR,
SHPRH, XRCC2, ZKSCAN3, RSF1, UNC80, CLASP1, KPNA5, BRD10, CYB5R4, RNFT2, ATP10B, DPY19L2P2, MEIOC, ZNF844, TNFRSF9, RNF115, IYD, ZNF321P, TAF8, FSIP2, LRIG2, KIAA1328, PDE6A, AAK1, ZC3H11D,
MTPAP, LRRC57, CECR2, TCEANC2, GOSR1, SPINK9, RASEF, MYLK3, ZNF440, UTS2B, ZNF765, ANKRD36B, CCDC122, FAM227A, ADAMTSL3, ZNF814, KCNC4, SCAND2P, WFDC1, HYPK, RUNX1T1, ZNF660, ZNF493, AKR1B15, NPAP1,
ZNF587, GADL1, SCLT1, AKAP9, XPNPEP3, TTC34, SPIRE2, GPR83, PAPOLG, GATAD2B, LRRC2, RP11-455G16.1, CFLAR, NRDE2, ZNF766, LINC02898, MAML2, TMEM105, INO80C, MAP3K13, OR7D2, EPB41L4A, ZFP14, ATP9B, ZNF571,
EFCAB6, AC008072.1, ASTN2, TYW5, MCF2L2, BLOC1S6, YLPM1, LIN28A, PATE4, CCDC171, AK9, ZC3H14, RP11-169L17.3, GAB1, SULT1B1, CTD-2311M21.2, KIR3DX1, KIAA2012, NOS1, SPDYE16, GPR82, CAPS2, TRIP11, BPTF, CHD6,
FGF13, STK33, CFAP69, NCMAP, TFPI, GOLGA8R, NCBP3, SCAPER, ZNF280D, EPC1, PSG2, TNRC6B, ASH1L, C12orf76, GLB1L3, ZC3H12D, SLC60A2, ZNF225, C2orf81, C17orf75, C2CD3, SBNO1, TRIM73, KMT2E, CSPG4P12,
MAB21L3, OPHN1, PER2, GIGYF2, HTN3, SLC6A20, TSPAN10, ZNF292, SACK1F, RUFY2, GALR1, RP5-1000K24.2, KIAA0586, TPR, RAB3IP, WTIP, KCNB1, ZNF558, GON4L, CHST12, TMEM45A, XRN1, ZNF675, C5AR2, ACSM2B
